Organism: Homo sapiens
Source: Harmonizome dataset HMDB Metabolites of Enzymes
Set type: metabolite
Association: protein-metabolite associations by manual literature curation
Measurement: association by literature curation

Genes (34):
APOA4 CETP P4HB APOA1 PNLIPRP2 CPT2 MTTP CPT1B DGAT1 PNPLA3 PLB1 DGAT2 PNLIP LPL LIPC PNPLA4 APOA5 PNLIPRP1 CD36 LIPE LIPF APOB MOGAT3 APOE MOGAT1
LIPA SLC27A1 MGLL CEL LIPG MOGAT2 CPT1A APOC3 CES1

Gene set: TG(18:1(11Z)/o-18:0/18:4(6Z,9Z,12Z,15Z))
Link: http://www.hmdb.ca/metabolites/HMDB49696
